HYMECROMONE
Homo sapiens, Probes & Drugs

Targets (19):
- AKR1B1 (aldo-keto reductase family 1 member B): biochemical pActivity 4.61
- ALDH1A1 (aldehyde dehydrogenase 1 family member A1): biochemical pActivity 4.8
- CA1 (carbonic anhydrase 1): biochemical pActivity 5.32
- CA12 (carbonic anhydrase 12): biochemical pActivity 5.09
- CA9 (carbonic anhydrase 9): biochemical pActivity 6.25
- CASP1 (caspase 1): biochemical pActivity 4.9
- CASP7 (caspase 7): biochemical pActivity 4.9
- CYP1A2 (cytochrome P450 family 1 subfamily A member 2): biochemical pActivity 5.4
- GAA (alpha glucosidase): biochemical pActivity 4.6
- GLA (galactosidase alpha): biochemical pActivity 4.55
- HPGD (15-hydroxyprostaglandin dehydrogenase): biochemical pActivity 4.9
- HSD17B10 (hydroxysteroid 17-beta dehydrogenase 10): biochemical pActivity 5.3
- HSD17B3 (hydroxysteroid 17-beta dehydrogenase 3): cellular pActivity 6.0
- KDM4E (lysine demethylase 4E): biochemical pActivity 4.7
- KDR (kinase insert domain receptor): biochemical pActivity 4.59
- LMNA (lamin A/C): biochemical pActivity 8.35
- MAOB (monoamine oxidase B): biochemical pActivity 4.09
- MCL1 (MCL1 apoptosis regulator, BCL2 family member): biochemical pActivity 4.66
- UGT1A1 (UDP glucuronosyltransferase family 1 member A1): cellular pActivity 4.0
